Organism: Rattus norvegicus
Source: Alliance of Genome Resources disease annotations
Evidence codes: IEA electronic annotation

Associated genes (1):
- Xk (X-linked Kx blood group antigen, Kell and VPS13A binding protein): implicated via orthology, IEA based on XK (Hsa)

Disease: McLeod syndrome
A neuroacanthocytosis characterized by absence of red blood cell Kx antigen, weak expression of Kell red blood cell antigens, acanthocytosis, compensated hemolysis, and involuntary movements that has material basis in mutation in XK on chromosome Xp21.1.
Identifier: DOID:0112107
Synonyms: MCLDS; McLeod neuroacanthocytosis syndrome; McLeod phenotype; McLeod syndrome with chronic granulomatous disease; McLeod syndrome with or without chronic granulomatous disease; Neuroacanthocytosis, McLeod Type
Parent terms: is a X-linked monogenic disease; is a neuroacanthocytosis
